Organism: Mus musculus
Source: MSigDB 2026.2.Mm, GO biological process

Members (23):
- Chmp1b (charged multivesicular body protein 1B)
- Chmp7 (charged multivesicular body protein 7)
- Vps37b (vacuolar protein sorting 37B)
- Rab7 (RAB7, member RAS oncogene family)
- Trim62 (tripartite motif-containing 62)
- Chmp2a (charged multivesicular body protein 2A)
- Tsg101 (tumor susceptibility gene 101)
- Vapa (vesicle-associated membrane protein, associated protein A)
- Vps4b (vacuolar protein sorting 4B)
- Vps4a (vacuolar protein sorting 4A)
- Trim25 (tripartite motif-containing 25)
- Trim31 (tripartite motif-containing 31)
- Chmp2b (charged multivesicular body protein 2B)
- Ddb1 (damage specific DNA binding protein 1)
- Pcx (pyruvate carboxylase)
- Chmp6 (charged multivesicular body protein 6)
- Cav2 (caveolin 2)
- Chmp3 (charged multivesicular body protein 3)
- Chmp5 (charged multivesicular body protein 5)
- Chmp4c (charged multivesicular body protein 4C)
- Arl8b (ADP-ribosylation factor-like 8B)
- Chmp1a (charged multivesicular body protein 1A)
- Vapb (vesicle-associated membrane protein, associated protein B and C)

Gene list: GOBP_VIRAL_RELEASE_FROM_HOST_CELL
viral release from host cell
Exact source: GO:0019076
